Organism: Homo sapiens
Source: ChEA3 tissue library, endocrine glands
Content: genes co-expressed with the factor in samples of this tissue

Co-expressed genes (300):
PYY, RP11-49G2.4, OSTCP1, GS1-21A4.2, LLNLR-271C9.1, CTD-2528L19.3, RP4-654H19.2, SPCS2P1, PSMD8P1, IPPKP1, RP11-126O22.9, RP11-748L13.7, POTEB, U66059.29, PRSS59P, RP1-56K13.6, PTGER4P2, CFL1P6, PPIAP27, PRR25, RP11-813P10.2, AC004980.8, CH17-8C20.5, CCR12P, RP11-404P21.8,
CTB-31N19.4, FABP5P1, TWIST2, MTND4P5, AC108448.2, RPL9P18, RP11-748L13.2, TMEM270, RPL7AP3, OR52N4, CBX1P3, RP11-550C4.4, OR5F1, TEDDM2P, CTD-3107M8.1, MTND1P27, RP11-83M16.1, DRD5, SACK1E, OR7E104P, MIX23P1, RP4-603I14.3, ADH5P4, SP3P, KRTAP10-6,
GABRB1, OR1K1, RPS20P5, RP11-417J1.3, CIR1P1, RPL37P1, RPL37AP1, RP11-380G5.3, RPL36AP29, BTF3L4P4, RP11-432F4.2, RPL12P15, RP11-453D16.2, RP11-169K17.2, RPS3AP43, CBX1P1, NTSR1, RP1-140K8.2, CALHM5, AC138517.6, RPL17P26, RP11-368J22.2, RPLP1P6, NIFKP3, RP11-365H23.1,
SNRPGP10, RP11-777B9.4, RPS27AP2, SAGE4P, HNRNPA1P65, RPL35AP32, AC133141.1, EIF4BP8, RPSAP66, CELA2A, RP11-8P13.1, RNASE13, RP11-486O13.3, RP4-725G10.3, MATN4, TXNDC2, RPL21P42, RPS18P6, SAMM50, DQX1, RP11-401N16.2, CTD-2207O23.10, RP11-520H14.1, RP11-364M6.1, RTN4IP1,
RHBDF1P1, NPM1P31, SMIM12, RP11-510M2.7, RP11-167N24.3, ANKRD13C-DT, RPL37AP8, ARX, RP11-752P2.2, RAD23BP1, RPL6P8, RP11-221H10.2, BOLA2P2, CTD-2515H24.1, RP11-172F4.2, SPDYE19P, SMDT1, AC004129.9, ADAM8, TSSK6, GDPD2, AC109829.2, BHMT, RDH14, MTND4P4,
BOLA3P3, MYL12BP1, PPIAP23, ARF5, HENMT1, TTLL2, SYCE2, TSGA10IP, PABIR1, RPL5P14, TLCD5, MEX3A, AC080125.1, ZNF92, RPL17P25, CYP2AB1P, RP11-126D17.1, RP11-298C3.2, RP11-20I20.1, HNRNPA3P7, MUCL1, RP11-70F11.2, AGGF1P8, CDC7, GPR63,
UBBP5, RPL35P4, RP11-390F4.2, PFN1P11, RP11-8J23.1, RP11-629F19.1, CNGA4, AIRE, GNPDA2, LAMTOR3P2, RP11-219G10.1, CTD-2302E22.1, AC092106.1, RPL5P32, AC008810.1, AL135745.1, PMCHL1, RP11-158C21.2, LCMT1, ALMS1P1, LRRC71, UBE2J2, PFN4, RPSAP46, RP11-318A15.7,
RPGR, NUP210L, VDAC1P4, GXYLT1P5, PI3, ANXA8, PDSS1, RP11-262D11.2, AC010412.1, AC022405.1, RP4-781L3.1, RP11-342F17.2, RP11-400K9.1, FAM241B, RP11-398J16.1, PGM2, ZNF426, RP11-728C8.1, TRIM27, AF121897.4, RP11-615I16.1, GAPDHP24, SSX5, SYT3, NXNL1,
RP3-347M6.1, RP11-269M20.1, MLC1, WASHC2FP, VWA3B, EYS, SAC3D1, RP11-360D2.2, BLK, EID2B, CARM1LP, RP11-21G15.1, CTD-3214H19.12, FOXH1, RP11-305L7.5, TSPAN6, SOX8, SNAPC5, JPH4, SPDYE9, ICAM4, RNF25, CTC-550B14.1, CLDN10, RAET1E,
CFL1P4, AC073551.1, OR8S1, WDR46, OTOG, HMBS, RPL21P123, DNAJC19P1, RP11-2C24.9, YWHAZP3, COPS5, RPS3AP14, AC007041.2, NFE2L3P1, OR7A17, PAX4, OR6R2P, DYNLT4, RP11-379B18.1, RP11-20O24.4, AC009414.1, PEMT, WASHC2EP, RP11-83M16.3, IL17RB,
INAFM1, EXO5, SNAI2, RSRC2, C8orf58, ZMAT5, NXPE4, KLHL34, CTC-329H14.1, RPL36AP13, RPS15AP25, MND1, AC019129.1, RP11-364B6.2, RP11-165H4.2, FAM169BP, SC22CB-1E7.1, DCP1B, MORN4, RPL35P2, RPL21P40, SRPRB, RPL23AP61, RPS7P3, CCDC13,
RP11-603J24.7, PPIAP31, CD79A, SNX24, RPS20P10, TMEM191C, BTF3L4P2, NUBP1, AC092798.2, FAM32A, RP3-522P13.1, RP11-111H13.1, PPIAP1, UBE2V1P2, RPL37P23, RP11-561B11.1, MRPL21, PKIB, CCDC82, RP11-407P18.1, RP11-99A14.1, ST6GALNAC1, RP11-438L7.3, PIANP, MYO16

Transcription factor: ZNF581 (zinc finger protein 581)
